BIOCARTA_SLRP_PATHWAY
Homo sapiens, MSigDB 2026.2.Hs, BioCarta pathways

Small Leucine-rich Proteoglycan (SLRP) molecules

Members (6):
FMOD, LUM, BGN, KERA, EPYC, DCN
